Organism: Homo sapiens
Source: Gene Ontology annotations
Aspect: biological process
Evidence codes: IBA biological aspect of ancestor; IDA direct assay; IEA electronic annotation; IMP mutant phenotype; NAS non-traceable author statement; TAS traceable author statement

Genes annotated directly (6):
- SLC17A5 (solute carrier family 17 member 5): involved in, IEA
- SLC17A6 (solute carrier family 17 member 6): involved in, IBA
- SLC17A7 (solute carrier family 17 member 7): involved in, IBA; IEA
- SLC17A8 (solute carrier family 17 member 8): involved in, IDA PMID:12097496; IMP PMID:12097496; IBA
- SLC18A2 (solute carrier family 18 member A2): involved in, TAS PMID:21563316; NAS (has input dopamine; part of negative regulation of reactive oxygen species biosynthetic process) PMID:24252804; IEA
- SLC32A1 (solute carrier family 32 member 1): involved in, IBA; IEA

Further genes annotated to more specific terms (1):
- SLC18A1 (solute carrier family 18 member A1)

GO term: neurotransmitter loading into synaptic vesicle
The active transport of neurotransmitters into a synaptic vesicle. This import is fuelled by an electrochemical gradient across the vesicle membrane, established by the action of proton pumps.
Identifier: GO:0098700
Synonyms: neurotransmitter import into synaptic vesicle; neurotransmitter uptake into synaptic vesicle; synaptic vesicle neurotransmitter loading
Parent terms: is a neurotransmitter transport; is a establishment of localization in cell; part of synaptic vesicle cycle
Child terms with annotated genes: aminergic neurotransmitter loading into synaptic vesicle (2)
